# ELOVL5

Organism: Homo sapiens
Source: miEAA, miRTarBase mature

microRNAs (48):
- hsa-miR-6835-3p
- hsa-miR-548aj-5p
- hsa-miR-4422
- hsa-miR-570-5p
- hsa-miR-3680-5p
- hsa-miR-5683
- hsa-miR-30e-5p
- hsa-miR-324-5p
- hsa-miR-329-5p
- hsa-miR-548g-5p
- hsa-miR-30c-5p
- hsa-miR-30b-5p
- hsa-miR-1468-3p
- hsa-miR-3145-3p
- hsa-miR-6784-3p
- hsa-miR-3667-3p
- hsa-miR-3620-3p
- hsa-miR-30a-5p
- hsa-miR-548f-5p
- hsa-miR-646
- hsa-miR-124-3p
- hsa-miR-1227-5p
- hsa-miR-4699-3p
- hsa-miR-16-5p
- hsa-miR-192-5p
- hsa-miR-30d-5p
- hsa-miR-4798-3p
- hsa-miR-4260
- hsa-miR-24-1-5p
- hsa-miR-19a-3p
- hsa-miR-19b-3p
- hsa-miR-599
- hsa-miR-4464
- hsa-miR-24-2-5p
- hsa-miR-6865-3p
- hsa-miR-9-3p
- hsa-miR-548av-3p
- hsa-miR-548ai
- hsa-miR-4748
- hsa-miR-215-5p
- hsa-miR-3161
- hsa-miR-486-3p
- hsa-miR-548ba
- hsa-miR-548x-5p
- hsa-miR-548g-3p
- hsa-miR-6862-3p
- hsa-miR-548aw
- hsa-miR-548ag
